GO term: formation of cytoplasmic translation initiation complex
Species: Sus scrofa
Database: Gene Ontology annotations
Description: Joining of the large ribosomal subunit with the translation preinitiation complex, with release of IF2/eIF2 and IF3/eIF3 or IF5B/eIF5B. This leaves the functional ribosome at the AUG, with the methionyl/formyl-methionyl-tRNA positioned at the P site.
Identifier: GO:0001732
Synonyms: cytoplasmic translation initiation complex assembly
Parent terms: is a protein-RNA complex assembly; part of cytoplasmic translational initiation
Aspect: biological process
Evidence codes: IBA biological aspect of ancestor; IEA electronic annotation

Genes annotated directly (3):
- EIF3A (eukaryotic translation initiation factor 3 subunit A): involved in, IBA; IEA
- I3LLC8: involved in, IBA
- EIF5 (eukaryotic translation initiation factor 5): involved in, IBA

Genes annotated directly: involved in, IEA (12):
EIF3I, EIF3K, EIF3H, EIF3G, EIF3C, EIF3E, EIF3L, EIF3M, LOC102161719, EIF3D, EIF3J, EIF3F
